Organism: Aspergillus nidulans FGSC A4
Source: Gene Ontology annotations
Aspect: biological process
Evidence codes: IBA biological aspect of ancestor; IEA electronic annotation; IMP mutant phenotype

Genes annotated directly (4):
- ANIA_02514 (putative gamma-cysteine synthetase regulatory subunit): involved in, IBA; IEA
- ANIA_03150 (glutamate--cysteine ligase): involved in, IBA; IEA
- ANIA_10284: involved in, IBA; IEA
- glr1 (glutathione-disulfide reductase glrA): acts upstream of or within, IMP PMID:19171936

GO term: glutathione biosynthetic process
The chemical reactions and pathways resulting in the formation of glutathione, the tripeptide glutamylcysteinylglycine, which acts as a coenzyme for some enzymes and as an antioxidant in the protection of sulfhydryl groups in enzymes and other proteins.
Identifier: GO:0006750
Synonyms: glutathione anabolism; glutathione biosynthesis; glutathione formation; glutathione synthesis
Parent terms: is a glutathione metabolic process; is a nonribosomal peptide biosynthetic process; is a modified amino acid biosynthetic process; is a sulfur compound biosynthetic process
